Organism: Mus musculus
Source: CellMarker 2.0
Tissue: Kidney
Condition: normal

Marker genes (3):
- Agtr1a (angiotensin II receptor, type 1a): experiment (PMID 30826016)
- Ren1 (renin 1 structural): experiment (PMID 30826016)
- Adrb1 (adrenergic receptor, beta 1): experiment (PMID 30826016)

Cell type: Granular cell of afferent arteriole, Kidney
Papers: Representation and relative abundance of cell-type selective markers in whole-kidney RNA-Seq data. Kidney international 2019 (PMID 30826016)
